spermatogenic failure 46
Homo sapiens, Alliance of Genome Resources disease annotations

A spermatogenic failure characterized by male infertility due to asthenoteratozoospermia with multiple morphologic abnormalities of the flagella and disorganization of the axonemal and periaxonemal structures that has material basis in homozygous or compound heterozygous mutation in the DNAH8 gene on chromosome 6p21.2.

Identifier: DOID:0112164
Synonyms: DNAH8-RELATED CONDITION; SPGF46
Parent terms: is a autosomal recessive disease; is a spermatogenic failure
Evidence codes: IAGP association of genotype and phenotype; IEA electronic annotation

Associated genes (1):
- DNAH8 (dynein axonemal heavy chain 8): implicated via orthology, IEA based on Dnah8 (Mmu) | implicated, IAGP
